Structure: ABalapaa
Species: Caenorhabditis elegans
Database: Alliance of Genome Resources curated wild-type expression
Description: embryonic cell
Identifier: WBbt:0006139
Parent terms: is a embryonic cell

Genes expressed here (3):
- egl-18 (Putative transcription factor egl-18): (Nematoda Life Stage, in situ reporter) PMID:11532911
- elt-6 (Transcription factor elt-6): (Nematoda Life Stage, in situ reporter) PMID:11532911
- hlh-2 (Helix-loop-helix protein hlh-2): (Nematoda Life Stage, immunohistochemistry) PMID:9187144
